# ZBTB17

Organism: Homo sapiens
Source: miEAA, NPInter mature

microRNAs (18):
hsa-miR-4319 hsa-miR-18a-3p hsa-miR-125b-5p hsa-miR-708-3p hsa-miR-423-5p hsa-miR-760 hsa-miR-151a-3p hsa-miR-4735-5p hsa-miR-3139 hsa-miR-125a-3p hsa-miR-151b hsa-miR-28-3p hsa-miR-493-5p hsa-miR-490-3p hsa-miR-149-3p hsa-miR-18b-5p hsa-miR-328-3p hsa-miR-9-5p
